Relations of Homo sapiens SLC30A2 in curated interaction databases, through Pathway Commons

SLC30A2 interacts with ABCC10 (BioGRID) [PMID 33961781]; ABCC4 (BioGRID) [PMID 33961781]; ABCC5 (BioGRID) [PMID 33961781]; ABHD16A (IntAct/BioGRID) [PMID 32296183]; ADAM33 (IntAct/BioGRID) [PMID 25416956, 31515488, 32296183]; ADCK2 (BioGRID) [PMID 33961781]; ADCY3 (BioGRID) [PMID 33961781]; ANKLE2 (BioGRID) [PMID 33961781]; AQP2 (IntAct/BioGRID) [PMID 32296183]; AQP6 (IntAct/BioGRID) [PMID 32296183]; ATG9A (BioGRID) [PMID 33961781]; ATP13A1 (IntAct/BioGRID) [PMID 32296183]; C5orf46 (IntAct/BioGRID) [PMID 32296183]; CCL4 (IntAct/BioGRID) [PMID 25416956, 31515488, 32296183]; CCL4L1 (IntAct/BioGRID) [PMID 25416956]; CCL4L2 (IntAct/BioGRID) [PMID 25416956]; CD40 (IntAct/BioGRID) [PMID 32296183]; CD52 (BioGRID) [PMID 32296183]; CD79A (IntAct/BioGRID) [PMID 32296183]; CD99L2 (BioGRID) [PMID 26871637]; CPLX4 (IntAct/BioGRID) [PMID 32296183]; CREB3 (IntAct/BioGRID) [PMID 21516116, 25910212]; CTSA (BioGRID) [PMID 32296183]; CTSD (BioGRID) [PMID 26728129]; CYB561D2 (IntAct/BioGRID) [PMID 32296183].
SLC30A2 interacts with DCAKD (BioGRID) [PMID 33961781]; EBAG9 (IntAct/BioGRID) [PMID 32296183]; EMP3 (IntAct/BioGRID) [PMID 32296183]; ESYT1 (BioGRID) [PMID 33961781]; EVI2B (IntAct/BioGRID) [PMID 32296183]; F11R (IntAct/BioGRID) [PMID 32296183]; FAM174A (IntAct/BioGRID) [PMID 32296183]; FAM210B (BioGRID) [PMID 33961781]; FDPS (IntAct/BioGRID) [PMID 32296183]; FFAR2 (IntAct/BioGRID) [PMID 32296183]; FNDC3A (BioGRID) [PMID 33961781]; FXYD3 (IntAct/BioGRID) [PMID 32296183]; FXYD6 (IntAct/BioGRID) [PMID 32296183]; GALNT15 (IntAct/BioGRID) [PMID 32296183]; GJA5 (IntAct/BioGRID) [PMID 32296183]; GJB2 (IntAct/BioGRID) [PMID 32296183]; GJB5 (IntAct/BioGRID) [PMID 32296183]; GLB1 (IntAct/BioGRID) [PMID 32296183]; GOLT1A (IntAct/BioGRID) [PMID 32296183]; GPR161 (IntAct/BioGRID) [PMID 32296183]; GPR42 (IntAct/BioGRID) [PMID 32296183]; GPRC5D (IntAct/BioGRID) [PMID 32296183]; HGFAC (IntAct/BioGRID) [PMID 32296183]; HSPA2 (BioGRID) [PMID 33961781]; HSPA8 (BioGRID) [PMID 33961781].
SLC30A2 interacts with IL10RA (IntAct) [PMID 32296183]; KASH5 (IntAct/BioGRID) [PMID 25416956, 25910212, 32296183]; KCNG1 (BioGRID) [PMID 33961781]; KCNN4 (IntAct/BioGRID) [PMID 32296183]; LCLAT1 (BioGRID) [PMID 33961781]; LMNA (BioGRID) [PMID 24623722]; LTA (IntAct/BioGRID) [PMID 25910212, 32296183]; LYVE1 (IntAct/BioGRID) [PMID 32296183]; METTL9 (BioGRID) [PMID 33961781]; MS4A13 (IntAct/BioGRID) [PMID 32296183]; NDUFAF1 (IntAct/BioGRID) [PMID 32296183]; NRM (IntAct/BioGRID) [PMID 32296183]; OPRM1 (IntAct/BioGRID) [PMID 32296183]; PCNX2 (IntAct/BioGRID) [PMID 32296183]; PDE3B (BioGRID) [PMID 33961781]; PIGO (BioGRID) [PMID 33961781]; PIGQ (BioGRID) [PMID 33961781]; PLPPR1 (IntAct/BioGRID) [PMID 32296183]; PVR (IntAct/BioGRID) [PMID 25416956, 31515488, 32296183]; RER1 (BioGRID) [PMID 33961781]; RNFT1 (BioGRID) [PMID 33961781]; SEC22A (IntAct/BioGRID) [PMID 32296183]; SELL (IntAct/BioGRID) [PMID 32296183]; SERPING1 (IntAct/BioGRID) [PMID 26871637]; SLC10A6 (IntAct/BioGRID) [PMID 32296183].
SLC30A2 interacts with SLC12A9 (BioGRID) [PMID 33961781]; SLC15A4 (BioGRID) [PMID 33961781]; SLC16A2 (BioGRID) [PMID 32296183]; SLC18A1 (IntAct/BioGRID) [PMID 32296183]; SLC30A1 (IntAct) [PMID 25657003]; SLC30A10 (IntAct/BioGRID) [PMID 26728129]; SLC30A3 (IntAct/BioGRID) [PMID 25657003, 26728129]; SLC30A4 (IntAct) [PMID 25657003]; SLC38A7 (IntAct/BioGRID) [PMID 32296183]; SLC39A2 (IntAct/BioGRID) [PMID 32296183]; SLC4A2 (BioGRID) [PMID 33961781]; SLC7A1 (IntAct/BioGRID) [PMID 32296183]; SLC7A8 (IntAct/BioGRID) [PMID 32296183]; SQLE (BioGRID) [PMID 33961781]; SSMEM1 (IntAct) [PMID 32296183]; TAP2 (BioGRID) [PMID 33961781]; TAS2R5 (IntAct/BioGRID) [PMID 32296183]; TM4SF18 (IntAct/BioGRID) [PMID 32296183]; TMEM107 (IntAct/BioGRID) [PMID 32296183]; TMEM52B (IntAct/BioGRID) [PMID 32296183]; TMEM60 (IntAct/BioGRID) [PMID 32296183]; TMEM63A (BioGRID) [PMID 33961781]; TMEM63B (BioGRID) [PMID 33961781]; TMEM86A (IntAct/BioGRID) [PMID 32296183]; TMX2 (BioGRID) [PMID 33961781].
SLC30A2 interacts with TNFRSF12A (IntAct/BioGRID) [PMID 25416956, 31515488, 32296183]; TRARG1 (BioGRID) [PMID 32296183]; TSPAN31 (IntAct) [PMID 32296183]; YIPF2 (IntAct/BioGRID) [PMID 32296183].